# MAST syndrome

Organism: Xenopus tropicalis
Source: Alliance of Genome Resources disease annotations
Evidence codes: IEA electronic annotation

A hereditary spastic paraplegia associated with dementia.

Associated genes (1):
- spg21 (SPG21, maspardin): implicated via orthology, IEA based on SPG21 (Hsa), Spg21 (Mmu)

Identifier: DOID:0060245
Synonyms: autosomal recessive spastic paraplegia 21; autosomal recessive spastic paraplegia type 21; hereditary spastic paraplegia 21; SPG21
Parent terms: is a dementia; is a syndrome; is a hereditary spastic paraplegia
